GO term: U3 snoRNA binding
Species: Danio rerio
Database: Gene Ontology annotations
Description: Binding to a U3 small nucleolar RNA.
Identifier: GO:0034511
Parent terms: is a snoRNA binding
Aspect: molecular function
Evidence codes: IBA biological aspect of ancestor; IEA electronic annotation

Genes annotated directly (4):
- utp25 (UTP25 small subunit processor component): enables, IEA; IBA
- fbxw11a (F-box and WD repeat domain containing 11a): enables, IBA
- rrp9 (ribosomal RNA processing 9, U3 small nucleolar RNA binding protein): enables, IEA; IBA
- pdcd11 (programmed cell death 11): enables, IBA
